Organism: Canis lupus familiaris
Source: Gene Ontology annotations
Aspect: biological process
Evidence codes: IBA biological aspect of ancestor; IEA electronic annotation; ISS sequence or structural similarity

Genes annotated directly (3):
- CD2 (CD2 molecule): involved in, IBA; IEA
- IL12B (interleukin 12B): involved in, IEA; ISS
- NCR3 (natural cytotoxicity triggering receptor 3): involved in, IBA; IEA

Genes annotated directly: involved in, IEA (6):
BAG6 KLRK1 NFKBIZ RASGRP1 SH2D1A VAV1

Further genes annotated to more specific terms (16):
AXL, CD244, CORO1A, IFNA5, KAT7, LOC100683045, LOC100683567, LOC100686162, LOC119876809, LOC611406, O97945, P81255, PBX1, PTPRC, SLAMF1, TOX

GO term: natural killer cell activation
The change in morphology and behavior of a natural killer cell in response to a cytokine, chemokine, cellular ligand, or soluble factor.
Identifier: GO:0030101
Synonyms: NK cell activation
Parent terms: is a lymphocyte activation
Child terms with annotated genes: natural killer cell differentiation (6); natural killer cell proliferation (1); natural killer cell activation involved in immune response (10)
